transcobalamin II deficiency
Drosophila melanogaster, Alliance of Genome Resources disease annotations

A vitamin B12 deficiency that is characterized by a lack of vitamin B12 intestinal absorption resulting from a deficiency in the B12 transport protein TCII.

Identifier: DOID:0050818
Synonyms: TC II deficiency; TCN2 deficiency
Parent terms: is a vitamin B12 deficiency
Evidence codes: IEA electronic annotation

Associated genes (1):
- CG3556 (uncharacterized protein): implicated via orthology, IEA based on TCN2 (Hsa)
